# nucleus of the tract of the postoptic commissure

Organism: Danio rerio
Source: Alliance of Genome Resources curated wild-type expression
Aspect: zebrafish anatomy

The nucleus containing the cell bodies of neurons whose axons form the postoptic commissure.

Genes expressed here (15):
- rab33a (RAB33A, member RAS oncogene family): (Pharyngula:Prim-5, RNA in situ) PMID:30755680; (Pharyngula:Prim-25, RNA in situ) PMID:30755680
- dachb (dachshund b): (Pharyngula:Prim-5, RNA in situ) PMID:11850192
- dpysl5a (dihydropyrimidinase like 5a): (Pharyngula:Prim-5, RNA in situ) PMID:15922676; (Segmentation:14-19 somites, RNA in situ) PMID:15922676
- myo5aa (myosin VAa): (Pharyngula:Prim-5, RNA in situ) PMID:18078791
- crmp1 (collapsin response mediator protein 1): (Pharyngula:Prim-5, RNA in situ) PMID:15922676
- rab33ba (RAB33B, member RAS oncogene family a): (Pharyngula:Prim-25, RNA in situ) PMID:30755680; (Pharyngula:Prim-5, RNA in situ) PMID:30755680
- dpysl5b (dihydropyrimidinase like 5b): (Pharyngula:Prim-5, RNA in situ) PMID:15922676
- gpm6ab (glycoprotein M6Ab): (Pharyngula:Prim-5, RNA in situ) PMID:16289898
- prune2 (prune homolog 2 with BCH domain): (Pharyngula:Prim-5, RNA in situ) PMID:28300657
- dpysl3 (dihydropyrimidinase like 3): (Pharyngula:Prim-5, RNA in situ) PMID:15922676
- dpysl2b (dihydropyrimidinase like 2b): (Segmentation:14-19 somites, RNA in situ) PMID:15922676; (Pharyngula:Prim-5, RNA in situ) PMID:15922676
- gad1b (glutamate decarboxylase 1b): (Pharyngula:Prim-5, RNA in situ) PMID:23361036; (Pharyngula:Prim-5, RNA in situ) PMID:28448525; 1 more
- dpysl4 (dihydropyrimidinase like 4): (Pharyngula:Prim-5, RNA in situ) PMID:15922676
- atp6v0cb (ATPase H+ transporting V0 subunit cb): (Pharyngula:Prim-5, RNA in situ) PMID:20839327
- myo10l1 (myosin X, like 1): (Pharyngula:Prim-15, RNA in situ) PMID:18078791

Identifier: ZFA:0001340
Synonyms: ntPOC
Parent terms: is a diencephalic nucleus
